# endothelial tube morphogenesis (GO:0061154)

Organism: Rattus norvegicus
Source: miEAA, GO Annotations indirect mature

microRNAs (1):
rno-miR-200a-3p
